# IGR39

Organism: Homo sapiens
Source: Harmonizome dataset CCLE Cell Line Gene Mutation Profiles
Set type: cell line
Association: gene-cell line associations by mutation of gene in cell line
Measurement: gene mutation by hybrid capture sequencing

Genes (92):
- ABL2 (ABL proto-oncogene 2, non-receptor tyrosine kinase)
- ACACA (acetyl-CoA carboxylase alpha)
- ADAM28 (ADAM metallopeptidase domain 28)
- ADAMTS18 (ADAM metallopeptidase with thrombospondin type 1 motif 18)
- AKAP9 (A-kinase anchoring protein 9)
- ALPK1 (alpha kinase 1)
- ALPK2 (alpha kinase 2)
- ALPK3 (alpha kinase 3)
- ATP10A (ATPase phospholipid transporting 10A (putative))
- AURKB (aurora kinase B)
- AURKC (aurora kinase C)
- BMP4 (bone morphogenetic protein 4)
- BMPR2 (bone morphogenetic protein receptor type 2)
- BRAF (B-Raf proto-oncogene, serine/threonine kinase)
- CACNB2 (calcium voltage-gated channel auxiliary subunit beta 2)
- CDK17 (cyclin dependent kinase 17)
- CEP43 (centrosomal protein 43)
- CHD1 (chromodomain helicase DNA binding protein 1)
- CLTCL1 (clathrin heavy chain like 1)
- COQ8A (coenzyme Q8A)
- CPAMD8 (C3 and PZP like alpha-2-macroglobulin domain containing 8)
- CREB3L2 (cAMP responsive element binding protein 3 like 2)
- CSMD3 (CUB and Sushi multiple domains 3)
- CSNK1D (casein kinase 1 delta)
- CXCL12 (C-X-C motif chemokine ligand 12)
- DOCK3 (dedicator of cytokinesis 3)
- DRD2 (dopamine receptor D2)
- DYRK1A (dual specificity tyrosine phosphorylation regulated kinase 1A)
- EGFR (epidermal growth factor receptor)
- EHBP1 (EH domain binding protein 1)
- EPHA6 (EPH receptor A6)
- ERC1 (ELKS/RAB6-interacting/CAST family member 1)
- FANCI (FA complementation group I)
- FGFR3 (fibroblast growth factor receptor 3)
- FLI1 (Fli-1 proto-oncogene, ETS transcription factor)
- FLT1 (fms related receptor tyrosine kinase 1)
- FMO4 (flavin containing dimethylaniline monoxygenase 4)
- GCK (glucokinase)
- GRIA3 (glutamate ionotropic receptor AMPA type subunit 3)
- GUCY2C (guanylate cyclase 2C)
- IGF1R (insulin like growth factor 1 receptor)
- ILK (integrin linked kinase)
- INHBA (inhibin subunit beta A)
- ITK (IL2 inducible T cell kinase)
- ITPR2 (inositol 1,4,5-trisphosphate receptor type 2)
- KDSR (3-ketodihydrosphingosine reductase)
- LRP1B (LDL receptor related protein 1B)
- MAML3 (mastermind like transcriptional coactivator 3)
- MAP2K1 (mitogen-activated protein kinase kinase 1)
- MAP3K1 (mitogen-activated protein kinase kinase kinase 1)
- MAP3K14 (mitogen-activated protein kinase kinase kinase 14)
- MAPK14 (mitogen-activated protein kinase 14)
- MAPKAPK3 (MAPK activated protein kinase 3)
- MAST1 (microtubule associated serine/threonine kinase 1)
- MAST4 (microtubule associated serine/threonine kinase family member 4)
- MCM3AP-AS1 (MCM3AP antisense RNA 1)
- MECOM (MDS1 and EVI1 complex locus)
- MEN1 (menin 1)
- MLLT1 (MLLT1 super elongation complex subunit)
- MYLK (myosin light chain kinase)
- NCAM1 (neural cell adhesion molecule 1)
- NCOA3 (nuclear receptor coactivator 3)
- NFIA (nuclear factor I A)
- NFKB1 (nuclear factor kappa B subunit 1)
- NOTCH4 (notch receptor 4)
- NPR1 (natriuretic peptide receptor 1)
- NR1H2 (nuclear receptor subfamily 1 group H member 2)
- NRK (Nik related kinase)
- NTSR1 (neurotensin receptor 1)
- PAX3 (paired box 3)
- PAX7 (paired box 7)
- PDE4DIP (phosphodiesterase 4D interacting protein)
- PIK3C2G (phosphatidylinositol-4-phosphate 3-kinase catalytic subunit type 2 gamma)
- PRKDC (protein kinase, DNA-activated, catalytic subunit)
- PTCH2 (patched 2)
- PTPRD (protein tyrosine phosphatase receptor type D)
- RANBP17 (RAN binding protein 17)
- RASGRF1 (Ras protein specific guanine nucleotide releasing factor 1)
- RECQL4 (RecQ like helicase 4)
- SLC6A8 (solute carrier family 6 member 8)
- SNX19 (sorting nexin 19)
- STK31 (serine/threonine kinase 31)
- SULF2 (sulfatase 2)
- TIE1 (tyrosine kinase with immunoglobulin like and EGF like domains 1)
- TP53 (tumor protein p53)
- TRIM33 (tripartite motif containing 33)
- TRIP13 (thyroid hormone receptor interactor 13)
- TRPM6 (transient receptor potential cation channel subfamily M member 6)
- TTN (titin)
- VEGFC (vascular endothelial growth factor C)
- VRK3 (VRK serine/threonine kinase 3)
- ZNF497 (zinc finger protein 497)
